Organism: Homo sapiens
Source: Harmonizome dataset COSMIC Cell Line Gene Mutation Profiles
Set type: cell line
Association: gene-cell line associations by mutation of gene in cell line
Measurement: gene mutation by data aggregation

Genes (622):
A1BG, ABCA6, ABCA9, ABCC6, ACACB, ACRBP, ACSF3, ACTN4, ADA, ADCY10, ADCY5, ADCY7, ADCYAP1R1, ADGRA1, ADGRG7, ADGRV1, ADPRS, AFMID, AFTPH, AGTPBP1, ALG12, ALPK3, ALX3, AMBRA1, AMDHD1,
AMOTL1, AMOTL2, AMZ2, ANKLE2, AP3B2, APCDD1, APOB, APOBEC3B, APOBEC3D, APOD, AQP2, ARFGAP2, ARHGAP31, ARHGAP35, ARHGEF11, ARHGEF7, ARID4B, ARL5B, ARMC5, ATAD2B, ATF6, ATG2B, ATP13A1, ATP13A5, ATXN3,
B3GALT1, B3GNT1, BCL2L1, BLM, BMP7, BNIPL, BRD1, BRD10, BRIP1, BTN3A3, BUD31, C2CD3, C3, CACNA1C, CACNA1E, CADM1, CAGE1, CAPN15, CBX7, CCDC18, CCDC68, CCDC80, CCND2, CCNK, CD163,
CD22, CD74, CDC42BPG, CDC42EP1, CDC73, CDH2, CDH26, CDHR2, CDHR3, CDKN2A, CDKN2AIP, CDYL, CELSR2, CEP112, CEP63, CEP89, CES1, CHI3L2, CHRNE, CILP2, CKMT1B, CLEC12A, CMTM4, CNTF, COL10A1,
COL1A2, COL24A1, COL5A1, COL6A6, COL8A2, CPSF7, CR1, CREB5, CRYBG2, CSMD2, CSMD3, CSNK1G1, CSPG4, CSPG5, CTNNA3, CTNNB1, CTNND2, CTTNBP2, CUBN, CUL9, CWF19L2, CYLC2, D2HGDH, DAB2IP, DAPK1,
DBX1, DDX11, DDX12P, DDX3X, DDX56, DDX6, DENND4B, DEPDC4, DGKB, DHX58, DIS3, DISC1, DMXL2, DNAH1, DNAH10, DNAH12, DNAH14, DNAH2, DNAH9, DNAJB1, DNAJB12, DNAJC14, DSC2, DST, DTL,
DUOXA1, DUS2, DYNC2I1, E2F7, EBF3, EFCAB9, EHBP1, EHHADH, EHMT1, EIF2AK4, EIF3H, ELAC2, ELAVL1, ELOA2, ENDOU, ENTREP1, EP300, EPB41L3, EPB41L4A, EPPK1, ERCC5, ERCC8, ERG, ERMAP, EVA1B,
EVPL, EXD3, EXOC3L2, EXOC5, F7, F8, FAF2, FAM171A1, FAM171B, FAN1, FANCD2, FAT2, FAT3, FBXL12, FBXL16, FBXL18, FBXL6, FBXO17, FBXW2, FCER2, FCRL6, FFAR3, FGFR1, FGFR3, FGG,
FHIP1B, FIZ1, FLG, FMOD, FN1, FNDC1, FPGS, FRMD4B, FRMPD1, FRS3, FXYD3, FZD2, GABPB1, GAD2, GAS2L1, GDF6, GDPD4, GEN1, GINS2, GJA8, GLIPR1, GOLGA8H, GOLGA8IP, GPATCH8, GPER1,
GPR137C, GPR84, GRM1, GUCY2C, GUCY2F, GYG2, GZF1, H2BC6, H2BC7, HAUS7, HDX, HECW1, HELZ, HERC1, HIF1A, HIVEP2, HLA-B, HLA-G, HMCN1, HMGB4, HOXA3, HPSE, HRC, HSDL2, HYDIN,
IDH1, IFIH1, IFIT5, IL17RD, INCENP, INTS1, ITGB2, ITGB7, JAM2, JRKL, KARS1, KBTBD12, KCNH4, KCNH5, KCNH6, KCNH7, KCNJ12, KDM5C, KHSRP, KIF13A, KLC4, KLF11, KLF2, KMT2C, KNTC1,
KPNB1, KRT24, KRT25, KRTAP9-9, KSR1, KTN1, KYAT3, L2HGDH, L3MBTL4, LAMA3, LATS1, LBH, LDB2, LILRA6, LIPC, LMAN1L, LMF1, LMX1A, LOXHD1, LPIN3, LRP8, LRPPRC, LRRC15, LRRK1, LUC7L3,
MAGEB6, MAN2B2, MAP1B, MAP3K6, MAP9, MBTPS1, MDGA2, MDN1, MECOM, MECP2, MEI1, MEX3B, MFGE8, MFNG, MKNK1, MLH1, MLLT10, MNAT1, MORC3, MPP3, MSH4, MSLN, MTERF3, MTUS1, MUC16,
MUC4, MUC6, MYBBP1A, MYBL2, MYEF2, MYH6, MYO10, MYO15A, MYO5B, MYO9A, MYOM1, MYOM2, NAA40, NAALAD2, NAV2, NBEA, NBR1, NCOR2, NDST1, NDUFA10, NDUFA13, NEB, NEUROG2, NFE2L1, NHLRC2,
NIPBL, NMNAT1, NMUR2, NOMO1, NOS2, NOTCH1, NOTCH2, NPEPPS, NPHS1, NPRL3, NR3C2, NTMT1, OBSCN, ODF2L, OGDHL, OGFR, OLFM1, OPRPN, OR10C1, OR13C2, OR13C9, OR1C1, OR51J1, OR51T1, OR8D4,
OR8J3, OXTR, PAF1, PALB2, PALD1, PAM, PAN2, PANX3, PATJ, PCDH1, PCDH9, PCDHA13, PCDHB7, PCDHGA11, PCDHGC3, PCMTD2, PCNT, PCSK9, PDCD4, PDE4DIP, PDLIM4, PDZK1IP1, PHF20L1, PHF3, PHRF1,
PIGC, PIGQ, PIK3CA, PITX2, PKD1L1, PKD1L2, PKN1, PKP3, PLA2G3, PLCB2, PLCG2, PLCH1, PLD4, PLEKHG3, PLEKHH1, PLXND1, PMPCB, PNISR, PNMT, PNPLA6, POLE, POLK, POTEC, POU4F3, PPARGC1B,
PPFIA2, PPP1R12B, PRB1, PRMT3, PRNP, PRODH2, PRPF3, PRSS22, PRSS48, PRX, PSEN1, PSG3, PSG6, PSG8, PTEN, PTGES, PTPN5, PTPRC, PTPRM, PTPRO, PTPRT, PTPRU, PVRIG, PXDN, PYROXD1,
PZP, QPRT, RABEPK, RAD50, RAI14, RALGDS, RASGRF1, RAVER1, RBM25, RBPJL, RDX, RFX6, RGPD3, RHOU, RHPN1, RNF146, RPGRIP1, RSPH3, RTEL1, SAAL1, SACS, SBNO1, SCAF11, SCLY, SCN10A,
SCN2A, SCRIB, SDK1, SDK2, SEL1L3, SELE, SERINC4, SERP2, SETBP1, SETD2, SETMAR, SH3TC2, SIDT2, SIGLEC1, SLC12A5, SLC14A1, SLC14A2, SLC17A7, SLC1A6, SLC25A12, SLC25A24, SLC2A2, SLC44A2, SLC45A1, SLC47A2,
SLC4A5, SLC52A3, SLC66A3, SLC6A18, SLC8A1, SLCO4A1, SLTM, SMARCA2, SMARCB1, SMG1, SMPD3, SMURF1, SNX13, SOS1, SOSTDC1, SOX30, SPON2, SPRR2D, SRCIN1, SRPK1, SSH2, ST6GALNAC3, SUCLG2, SUPT16H, SVEP1,
SYNE1, SYNE2, SYT1, SYTL2, TACR3, TAF1, TAF1C, TAFAZZIN, TAS2R4, TBC1D5, TBX2, TCHH, TDRD12, TEAD2, TECRL, TENM2, TET3, TEX14, TFG, TGM3, THEMIS, THSD7A, THUMPD3, TJP1, TLCD3B,
TLN2, TM2D3, TMEM102, TMEM105, TMEM131, TMEM183A, TMEM225, TMEM59, TMEM72, TMPRSS5, TNXB, TOR1AIP1, TP53, TPTE2, TRERF1, TRIM61, TRPC3, TRPC4, TRPC7, TRRAP, TSPOAP1, TTN, TTYH2, TUB, TUBGCP6,
TULP4, UNC13A, UNC5CL, UQCRC2, URAD, USH2A, USP33, UTP15, VAC14, VCAN, VPS13D, VPS52, WDR59, WIZ, WRAP53, WRN, WSCD2, XAB2, ZBTB1, ZC3H12D, ZFAT, ZFHX4, ZMYM2, ZNF135, ZNF16,
ZNF234, ZNF253, ZNF26, ZNF296, ZNF396, ZNF407, ZNF416, ZNF492, ZNF497, ZNF544, ZNF561, ZNF582, ZNF688, ZNF695, ZNF710, ZNF716, ZNF732, ZNF788P, ZNF831, ZNF835, ZPLD1, ZRSR2

Set: HSC-4
A immortal human tongue-derived cell line cell that has the characteristics: Human tongue squamous cell carcinoma derived cell line. TKG0489 (Deposited from Tohoku Univ.). (Cell Line Ontology, CLO_0051567)
